Disease: maturity-onset diabetes of the young type 4
Species: Homo sapiens
Database: Alliance of Genome Resources disease annotations
Description: A maturity-onset diabetes of the young that has material basis in mutation in the PDX1 gene on chromosome 13q12.2.
Identifier: DOID:0111103
Synonyms: maturity-onset diabetes of the young 4; maturity-onset diabetes of the young, type IV; MODY4; MODY, type 4
Parent terms: is a maturity-onset diabetes of the young
Evidence codes: IAGP association of genotype and phenotype; IEA electronic annotation

Associated genes (1):
- PDX1 (pancreatic and duodenal homeobox 1): implicated, IAGP | implicated via orthology, IEA based on Pdx1 (Mmu)
